Organism: Homo sapiens
Source: DISEASES (Jensen lab), knowledge channel; confidence from 1 to 5

Genes annotated directly: confidence 5, MedlinePlus (31):
- DNMT3A (DNA methyltransferase 3 alpha)
- PIGV (phosphatidylinositol glycan anchor biosynthesis class V)
- SMARCE1 (SWI/SNF related BAF chromatin remodeling complex subunit E1)
- DPF2 (double PHD fingers 2)
- UBE3B (ubiquitin protein ligase E3B)
- ARID1B (AT-rich interaction domain 1B)
- PQBP1 (polyglutamine binding protein 1)
- AHDC1 (AT-hook DNA binding motif containing 1)
- SETBP1 (SET binding protein 1)
- SLC9A6 (solute carrier family 9 member A6)
- MECP2 (methyl-CpG binding protein 2)
- HIVEP2 (HIVEP zinc finger 2)
- ADNP (activity dependent neuroprotector homeobox)
- SMARCC2 (SWI/SNF related BAF chromatin remodeling complex subunit C2)
- POGZ (pogo transposable element derived with ZNF domain)
- PPP2R5D (protein phosphatase 2 regulatory subunit B'delta)
- PHF8 (PHD finger protein 8)
- ARX (aristaless related homeobox)
- SYNGAP1 (synaptic Ras GTPase activating protein 1)
- ARID2 (AT-rich interaction domain 2)
- SOX11 (SRY-box transcription factor 11)
- SMS (spermine synthase)
- SOX4 (SRY-box transcription factor 4)
- PIGO (phosphatidylinositol glycan anchor biosynthesis class O)
- SMARCB1 (SWI/SNF related BAF chromatin remodeling complex subunit B1)
- SMARCA4 (SWI/SNF related BAF chromatin remodeling complex subunit ATPase 4)
- PRPS1 (phosphoribosyl pyrophosphate synthetase 1)
- AFF2 (ALF transcription elongation factor 2)
- ARID1A (AT-rich interaction domain 1A)
- PGAP2 (post-GPI attachment to proteins 2)
- PACS1 (phosphofurin acidic cluster sorting protein 1)

Further genes annotated to more specific terms (114):
AADAC, AANAT, AARS1, ABCA3, ABCD1, ABHD11, ACOX1, ACTB, ACTG1, ANKRD11, APOE, APP, ATP7A, ATRX, BAZ1B, BCL7B, BDNF, BRD4, BUB1B, BUD23, C1QA, C1QB, C1QC, CASK, CDKL5,
CEP57, CLDN3, CLDN4, CLIP2, CREBBP, CST3, CTNND2, DCAF17, DLAT, DNAJC30, EFTUD2, EHMT1, EIF4H, ELN, EP300, FGD1, FKBP6, FLNA, FMR1, FZD9, GATM, GPC3, GPC4, GTF2I, GTF2IRD1,
GTF2IRD2, HDAC8, HPRT1, hsa-miR-590-5p, IDS, ITPR1, KANSL1, KAT6B, KCNK9, L1CAM, LAMP2, LAT2, LIMK1, MAOA, MED12, METTL27, MIR17HG, MLXIPL, MYCN, NCF1, NIPBL, NSUN5, OCA2, OFD1, ORAI1,
PAX6, PDHA1, PDHB, PDHX, PDP1, PIGA, RAB18, RAB3GAP1, RAB3GAP2, RAD21, RELN, RFC2, RPS6KA3, SACS, SATB2, SIL1, SLC16A2, SLC6A8, SMARCA2, SMC1A, SMC3, SPG11, STIM1, STX1A, TBC1D20,
TBC1D24, TBL2, TCF4, TIMM8A, TMCO1, TMEM270, TRIM50, TRIP13, TUBA1A, UPF3B, VPS13B, VPS37D, WT1, ZEB2

Term: intellectual disability
A specific developmental disorder that involves significant limitations both in mental functioning and in adaptive behavior such as communicating, taking care of him or herself, and social skills.
Identifier: DOID:1059
Synonyms: idiocy; intellectual deficiency; INTELLECTUAL DEVELOPMENTAL DISORDER; Intellectual Development Disorder; intellectual development disorders; Intellectual Disabilities
Parent terms: is a specific developmental disorder; is a Neurobehavioral Manifestations; is a Neurodevelopmental Disorders
Child terms with annotated genes: Birk-Barel syndrome (1); AGAT deficiency (1); deafness-dystonia-optic neuronopathy syndrome (1); syndromic intellectual disability (15); spastic ataxia (1); Baraitser-Winter syndrome (2); MASA syndrome (1); Simpson-Golabi-Behmel syndrome type 1 (4); Ohdo syndrome (1); autosomal dominant intellectual developmental disorder (19); autosomal recessive intellectual developmental disorder (3); chromosome 15q13.3 microdeletion syndrome (1); chromosome 15q24 deletion syndrome (1); SATB2-associated syndrome (1); Feingold syndrome (3); Mowat-Wilson syndrome (1); Pitt-Hopkins syndrome (1); Brunner syndrome (1); Schinzel-Giedion syndrome (1); Marinesco-Sjogren syndrome (1); mandibulofacial dysostosis, Guion-Almeida type (1); Kleefstra syndrome (1); mosaic variegated aneuploidy syndrome (3); craniofacial dysmorphism, skeletal anomalies, and mental retardation syndrome (1); Nicolaides-Baraitser syndrome (1); hereditary spastic paraplegia 11 (1); Gillespie syndrome (1); Cohen syndrome (1); DOORS syndrome (1); lissencephaly 3 (2); Woodhouse-Sakati syndrome (1); Cornelia de Lange syndrome (7); Prader-Willi syndrome (2); Cri-du-Chat syndrome (1); Down syndrome (9); WAGR syndrome (3); KBG syndrome (1); Williams-Beuren syndrome (28); Rubinstein-Taybi syndrome (3); X-Linked Intellectual Developmental Disorders (30)
